CD141-positive Myeloid Dendritic cell - Spleen
Homo sapiens, Enrichr library HuBMAP ASCTplusB augmented 2022

Set type: marker genes of a cell type
Resource: https://hubmapconsortium.github.io/ccf-asct-reporter/

Genes (104):
- CSF1R (colony stimulating factor 1 receptor)
- LILRB5 (leukocyte immunoglobulin like receptor B5)
- MYCT1 (MYC target 1)
- LILRA1 (leukocyte immunoglobulin like receptor A1)
- MS4A4A (membrane spanning 4-domains A4A)
- ARHGEF10L (Rho guanine nucleotide exchange factor 10 like)
- P2RY13 (purinergic receptor P2Y13)
- CD14 (CD14 molecule)
- CAVIN2 (caveolae associated protein 2)
- EDNRB (endothelin receptor type B)
- CASP5 (caspase 5)
- RNASE1 (ribonuclease A family member 1, pancreatic)
- THBD (thrombomodulin)
- DSC2 (desmocollin 2)
- MGAM (maltase-glucoamylase)
- CD36 (CD36 molecule (CD36 blood group))
- ALDH1A1 (aldehyde dehydrogenase 1 family member A1)
- SRGAP2 (SLIT-ROBO Rho GTPase activating protein 2)
- TMEM37 (transmembrane protein 37)
- CNRIP1 (cannabinoid receptor interacting protein 1)
- CDA (cytidine deaminase)
- RBP7 (retinol binding protein 7)
- MS4A7 (membrane spanning 4-domains A7)
- CXCL12 (C-X-C motif chemokine ligand 12)
- PTX3 (pentraxin 3)
- MS4A6A (membrane spanning 4-domains A6A)
- LRP3 (LDL receptor related protein 3)
- DAB2 (DAB adaptor protein 2)
- HCAR2 (hydroxycarboxylic acid receptor 2)
- SIRPB2 (signal regulatory protein beta 2)
- AQP9 (aquaporin 9)
- SPIC (Spi-C transcription factor)
- C1QC (complement C1q C chain)
- EPB41L3 (erythrocyte membrane protein band 4.1 like 3)
- DYSF (dysferlin)
- PLVAP (plasmalemma vesicle associated protein)
- SLC1A3 (solute carrier family 1 member 3)
- S100A9 (S100 calcium binding protein A9)
- KCNMA1 (potassium calcium-activated channel subfamily M alpha 1)
- SIGLEC9 (sialic acid binding Ig like lectin 9)
- ABCC3 (ATP binding cassette subfamily C member 3)
- TDRD6 (tudor domain containing 6)
- MAFB (MAF bZIP transcription factor B)
- CMKLR1 (chemerin chemokine-like receptor 1)
- C1QA (complement C1q A chain)
- GGTA1P
- SERPINA1 (serpin family A member 1)
- NFAM1 (NFAT activating protein with ITAM motif 1)
- PLBD1 (phospholipase B domain containing 1)
- STAB1 (stabilin 1)
- FCN1 (ficolin 1)
- SIRPA (signal regulatory protein alpha)
- FBXL7 (F-box and leucine rich repeat protein 7)
- FPR2 (formyl peptide receptor 2)
- CD163L1 (CD163 molecule like 1)
- TMIGD3 (transmembrane and immunoglobulin domain containing 3)
- CCL21 (C-C motif chemokine ligand 21)
- TNFRSF10C (TNF receptor superfamily member 10c)
- TMEM51 (transmembrane protein 51)
- SAMHD1 (SAM and HD domain containing deoxynucleoside triphosphate triphosphohydrolase 1)
- FCGR1A (Fc gamma receptor Ia)
- CYP27A1 (cytochrome P450 family 27 subfamily A member 1)
- TMEM176B (transmembrane protein 176B)
- GASK1B (golgi associated kinase 1B)
- MARCO (macrophage receptor with collagenous structure)
- RTN1 (reticulon 1)
- RAB3IL1 (RAB3A interacting protein like 1)
- CD5L (CD5 molecule like)
- LAMB2 (laminin subunit beta 2)
- P2RY2 (purinergic receptor P2Y2)
- HGF (hepatocyte growth factor)
- FPR1 (formyl peptide receptor 1)
- RIN2 (Ras and Rab interactor 2)
- VCAM1 (vascular cell adhesion molecule 1)
- F13A1 (coagulation factor XIII A chain)
- OLFML2B (olfactomedin like 2B)
- VSIG4 (V-set and immunoglobulin domain containing 4)
- TLR4 (toll like receptor 4)
- S100A8 (S100 calcium binding protein A8)
- LYVE1 (lymphatic vessel endothelial hyaluronan receptor 1)
- SIGLEC1 (sialic acid binding Ig like lectin 1)
- APOE (apolipoprotein E)
- C5AR1 (complement C5a receptor 1)
- HCK (HCK proto-oncogene, Src family tyrosine kinase)
- TIMP1 (TIMP metallopeptidase inhibitor 1)
- PDGFC (platelet derived growth factor C)
- PADI2 (peptidyl arginine deiminase 2)
- CLEC9A (C-type lectin domain containing 9A)
- SDC2 (syndecan 2)
- HK3 (hexokinase 3)
- COL13A1 (collagen type XIII alpha 1 chain)
- CXCR2P1 (C-X-C motif chemokine receptor 2 pseudogene 1)
- PID1 (phosphotyrosine interaction domain containing 1)
- XCR1 (X-C motif chemokine receptor 1)
- SLCO2B1 (solute carrier organic anion transporter family member 2B1)
- CD163 (CD163 molecule)
- SMPDL3A (sphingomyelin phosphodiesterase acid like 3A)
- HMOX1 (heme oxygenase 1)
- ITGAX (integrin subunit alpha X)
- C1QB (complement C1q B chain)
- SASH1 (SAM and SH3 domain containing 1)
- HCAR3 (hydroxycarboxylic acid receptor 3)
- TLR8 (toll like receptor 8)
- LILRB2 (leukocyte immunoglobulin like receptor B2)
